Organism: Xenopus tropicalis
Source: Xenbase phenotype annotations

Genes whose perturbation gives this phenotype (2):
- hps6 (HPS6, biogenesis of lysosomal organelles complex 2 subunit 3): DNA injection PMID:27595926; TALEN PMID:27595926
- kcnh6 (potassium channel, voltage gated eag related subfamily H, member 6): CRISPR PMID:36335122

Phenotype: abnormal intestine morphology
Any unspecified morphological anomaly of the intestine, such as, for example, abnormal shape or colour.
Identifier: XPO:0102156
Synonyms: abnormal morphology of intestine
